Relations of Homo sapiens TSPAN1 in curated interaction databases, through Pathway Commons

TSPAN1 interacts with ALG14 (BioGRID) [PMID 33961781]; CD9 (BioGRID) [PMID 33961781]; CIB2 (HPRD) [PMID 15469726]; CSGALNACT2 (BioGRID) [PMID 33961781]; EXTL2 (BioGRID) [PMID 33961781]; FAM210B (BioGRID) [PMID 33961781]; FAM241B (BioGRID) [PMID 33961781]; MAX (HPRD) [PMID 8521822]; MDK (HPRD) [PMID 18851943]; MLX (HPRD) [PMID 11230181]; MTCH2 (BioGRID) [PMID 33961781]; NFKBIB (IntAct/BioGRID) [PMID 21988832]; RETREG3 (BioGRID) [PMID 33961781]; SEC62 (BioGRID) [PMID 33961781]; SHBG (HPRD) [PMID 15862967]; SIN3A (HPRD) [PMID 8521822]; SLC19A2 (IntAct) [PMID 21836059]; SNX13 (BioGRID) [PMID 33961781]; TFAM (IntAct/BioGRID) [PMID 32296183]; TLCD2 (BioGRID) [PMID 33961781]; TMEM186 (BioGRID) [PMID 33961781]; TMEM80 (IntAct/BioGRID) [PMID 32296183]; ULBP3 (BioGRID) [PMID 33961781]; ZFPL1 (BioGRID) [PMID 33961781].